Disease: Low phospholipid-associated cholelithiasis
Species: Homo sapiens
Database: Orphanet rare diseases and associated genes
Description: A rare genetic hepatic disease characterized by low biliary phospholipid concentration with symptomatic and recurring cholelithiasis which develops before the age of 40 years.
Identifier: ORPHA:69663
Parent terms: is a Genetic biliary tract disease; is a Rare biliary tract disease

Associated genes (1):
- ABCB4 (ATP binding cassette subfamily B member 4): disease-causing germline mutation(s) (loss of function), PMID:17562004
